Organism: Homo sapiens
Source: Harmonizome dataset HPO Gene-Disease Associations
Set type: phenotype
Association: gene-phenotype associations by mapping disease genes to disease phenotypes
Measurement: association by data aggregation

Genes (48):
ACTA1, ANO3, ATP13A2, ATP1A3, CAV3, CFL2, CNBP, COL6A1, COL6A2, COL6A3, COLEC11, CP, CRYAB, DES, DRD2, GCH1, GDF3, GDF6, GFPT1, GNAL, KBTBD13, LMNA, MAPT, MEOX1, MTM1,
MYH7, MYOT, NEB, PABPN1, PNKD, PNPLA2, PRKRA, SCP2, SGCE, SLC52A2, SLC52A3, SYNE1, SYNGAP1, TGM6, THAP1, TMEM43, TOR1A, TPM2, TPM3, TRIM32, TRPV4, TTN, TUBB4A

Gene set: abnormality of the musculature of the neck
An abnormality of the neck musculature. (Human Phenotype Ontology, HP_0011006)
Link: http://compbio.charite.de/hpoweb/showterm?id=HP:0011006
